Organism: Homo sapiens
Source: Gene Ontology annotations
Aspect: biological process
Evidence codes: IDA direct assay

Genes annotated directly (1):
- CXCL13 (C-X-C motif chemokine ligand 13): involved in, IDA PMID:11708770

GO term: endothelial cell chemotaxis to fibroblast growth factor
The directed movement of an endothelial cell in response to the presence of fibroblast growth factor (FGF).
Identifier: GO:0035768
Parent terms: is a cell chemotaxis to fibroblast growth factor; is a endothelial cell chemotaxis
